Increased urine harderoporphyrin level
Homo sapiens, Human Phenotype Ontology gene annotations

Concentration of harderoporphyrin in the urine, normalized for urine concentration, is above the upper limit of normal.

Identifier: HP:0033627
Parent terms: is a Porphyrinuria

Genes with this phenotype in their diseases (1):
- CPOX (coproporphyrinogen oxidase): harderoporphyria (OMIM:618892, 13/13)
